Disease: meningocele
Species: Rattus norvegicus
Database: Alliance of Genome Resources disease annotations
Description: A spina bifida that is characterized by herniation of the meninges between the vertebrae.
Identifier: DOID:1088
Synonyms: Acquired Meningocele; acquired meningoceles; herniation of meninges; Meningeal Herniation; meningeal herniations; Meninges Herniation
Parent terms: is a spina bifida; is a enterocele
Child terms with annotated genes: caudal regression syndrome (2); lateral meningocele syndrome (1)
Evidence codes: IEA electronic annotation

Associated genes (1):
- Tmem67 (transmembrane protein 67): implicated via orthology, IEA based on tmem67 (Dre)

Further genes annotated to more specific terms (3):
- Zbtb16 (zinc finger and BTB domain containing 16)
- Notch3 (notch receptor 3)
- Vangl1 (VANGL planar cell polarity protein 1)
